Transcription factor: DPRX (divergent-paired related homeobox)
Species: Homo sapiens
Database: ChEA3 tissue library, all tissues
Content: genes co-expressed with the factor in samples of this tissue

Co-expressed genes (300):
KHDC1L, ARGFX, FOXR1, BIK, DUXA, ZNF280A, RP11-88I21.1, HDGFL1, FAM151A, TRIM61, PRAMEF18, TAS1R1, RP11-265D19.6, PRAMEF20, PRAMEF19, GIP, TRIM60, PDCL3, KHDC1P1, FOXI3, FRAT2, SOX15, PSORS1C2, HIPK4, TAFA3,
ZNF723, PRAMEF17, TMEM92, MANSC4, PRAMEF27, TEX19, AURKC, TRIM75, TPRX1, ZNF735, SOAT2, AC009060.1, C1DP2, RP11-554D14.4, AC012512.1, PLAAT5, RP11-113K21.3, ZSCAN5B, AC008810.1, AL135745.1, FMR1NB, BATF3, RP11-257K9.8, PRAMEF6, CTB-25J19.1,
ZNF534, FAM162B, GATA6, RPP25, TGIF2-RAB5IF, MT-ND1, CH507-9B2.2, CCNE1, ATP1B3P1, SPMIP9, DPPA3, DEFB122, GPATCH3, AC073333.1, ZNF679, GINS3, RP11-807H22.5, BRDT, MLNR, OVOL2, TRIM53BP, RBP7, RP11-561N12.2, SNAPC2, KLF17,
NANOGNB, ETNPPL, RHEBL1, MTMR14, DNAJC15, SLC35E4, RPL10L, ZNF728, AC026248.1, ELOBP2, PLPP2, RTP3, MFSD2A, TOR1B, DPPA3P2, MRPL12, ZNF581, PRAMEF4, DPPA2, HAVCR1, RHOXF2B, TRIM53AP, PFDN1, SPPL3, C19orf53,
RNF113A, HYLS1, SNF8, MBD3L2, BAK1, MKRN4P, WDR45, ZIM3, ZFYVE1, MEIOSIN, CDIPT, MAJIN, ASS1P11, ATG5, AL136097.1, RRP36, TRPC7, NAA11, ZSCAN4, TEAD4, GFOD1, YRDC, ATG2A, PRAMEF15, PRAMEF25,
IL17B, IGHVII-44-2, SLC6A8, TIMM8A, EFNA4, AC004813.1, FKBPL, ATG9B, GEMIN8P4, UQCC4, DMRTB1, SRM, CCNB1, YPEL2, YY1, ARL4D, POP7, ALPG, ZNF593, KLRG2, C1QBP, ZNF296, NRBF2, CCNA1, RP11-402P6.12,
ABCF2, PRR13, TOMM6, CCDC86, METTL1, TWNK, UBE2C, REP15, KNSTRN, ATG3, ATG16L1, AC005682.6, GABARAPL1, SIAH1, PSPC1, METTL21A, POLR2F, ZNF174, AL022067.1, SNU13, SERTAD1, GRAPL, AC004057.1, CENPA, ESRRB,
C2CD3, CTSV, MFAP1, PMM2, MYBL2, SSNA1, SCML2P1, LARP1B, MRPS24, EID3, PDCD2L, ZP4, COX7B2, RP11-748H22.1, AK4P1, ZFR2, RP11-366M4.11, RP11-466H18.1, ZMAT5, RP11-366M4.17, CLPP, USP7, CCNQ, HPDL, RHOXF2,
MRPL34, EMG1, SLC25A19, NHP2, UBXN1, BZW1P2, BCS1L, ATG9A, HNRNPCL2, GET3, DDX49, POLR1G, MRPS15, TMEM208, C11orf98, HNRNPCL1, KRT10-AS1, BAIAP2L2, PPP1R3B, PPT2, CUL2, RSPH10B, PRAMEF11, JAGN1, PRAMEF22,
TFDP3, KRT18P26, NOB1, LYPD4, CTC-260E6.2, UBTD1, ATP5PBP3, RPS5, BCAS2P1, JMY, AC109486.1, EOLA2, AF111168.1, NPIPB9, IMPDH1, PPRC1, ZNF416, DPPA5, KHDC1, PRKD2, WDR4, ZNF511-PRAP1, ING2, FKBP6, PLPP1,
SLC3A2, SSX2B, MRPL17, RBMY1A1, WDR5, PABPN1L, SSU72, KLHL18, MRPL20, TTC9C, SLC22A14, PHF23, RBM8A, LSM10, PAGE2B, LRRC38, TRMT61A, ORMDL2, MRPL44, OOEP, LEUTX, TUBB8P6, EIF4A3, C8orf33, RP11-544M22.13,
H3P6, UBE2G1, UTP14A, MRPL37, ATG14, RRM2, MED19, RAD51, AC009022.1, SF3B5, AKIRIN2, TOE1, ZNF668, GCHFR, PRAMEF9, BYSL, MRPL46, TIMM50, RNF114, NGDN, KPTN, OXT, KHDC3L, MTA3, BTRC
